Organism: Homo sapiens
Source: Probes & Drugs

Targets (19):
- GABRA1 (gamma-aminobutyric acid type A receptor subunit alpha1): blocker
- GABRA2 (gamma-aminobutyric acid type A receptor subunit alpha2): blocker
- GABRA3 (gamma-aminobutyric acid type A receptor subunit alpha3): blocker
- GABRA4 (gamma-aminobutyric acid type A receptor subunit alpha4): blocker
- GABRA5 (gamma-aminobutyric acid type A receptor subunit alpha5): blocker
- GABRA6 (gamma-aminobutyric acid type A receptor subunit alpha6): blocker
- GABRB1 (gamma-aminobutyric acid type A receptor subunit beta1): blocker
- GABRB2 (gamma-aminobutyric acid type A receptor subunit beta2): blocker
- GABRB3 (gamma-aminobutyric acid type A receptor subunit beta3): blocker
- GABRD (gamma-aminobutyric acid type A receptor subunit delta): blocker
- GABRE (gamma-aminobutyric acid type A receptor subunit epsilon): blocker
- GABRG1 (gamma-aminobutyric acid type A receptor subunit gamma1): blocker
- GABRG2 (gamma-aminobutyric acid type A receptor subunit gamma2): blocker
- GABRG3 (gamma-aminobutyric acid type A receptor subunit gamma3): blocker
- GABRP (gamma-aminobutyric acid type A receptor subunit pi): blocker
- GABRQ (gamma-aminobutyric acid type A receptor subunit theta): blocker
- GABRR1 (gamma-aminobutyric acid type A receptor subunit rho1): blocker
- GABRR2 (gamma-aminobutyric acid type A receptor subunit rho2): blocker
- GABRR3 (gamma-aminobutyric acid type A receptor subunit rho3): blocker

Compound: TBPS
